# Mitochondrial Complex II Deficiency Nuclear Type 3

Organism: Homo sapiens
Source: Rat Genome Database disease ontology annotations
Evidence codes: IAGP association of genotype and phenotype

Genes annotated directly (1):
- SDHD (succinate dehydrogenase complex subunit D): IAGP from OMIM; IAGP from ClinVar PMID:12000816; IAGP from ClinVar PMID:12111639; 6 more

Identifier: DOID:9003007
Synonyms: MC2DN3; MITOCHONDRIAL COMPLEX 2 DEFICIENCY, NUCLEAR TYPE 3
Parent terms: is a mitochondrial complex II deficiency
